Compounds and their targets, Probes & Drugs
Organism: Homo sapiens

PD167921: FAAH (covalent; biochemical pActivity 5.6)
PD167927: FAAH (covalent; biochemical pActivity 5.63)
PD167860: FAAH (covalent; biochemical pActivity 5.65)
PD140047: FAAH (covalent; biochemical pActivity 5.7)
PD135373: FAAH (covalent; biochemical pActivity 5.71); MGLL (covalent; biochemical pActivity 6.45)
PD169792: FAAH (covalent; biochemical pActivity 5.72)
PD140045: FAAH (covalent; biochemical pActivity 5.73)
PD169801: FAAH (covalent; biochemical pActivity 5.75)
PD167884: FAAH (covalent; biochemical pActivity 5.76)
PD134866: FAAH (covalent; biochemical pActivity 5.76); MGLL (covalent; biochemical pActivity 6.81)
PD167901: FAAH (covalent; biochemical pActivity 5.81)
PD169791: FAAH (covalent; biochemical pActivity 5.85)
PD167874: FAAH (covalent; biochemical pActivity 5.87)
PD136772: FAAH (covalent; biochemical pActivity 5.88)
PD136770: FAAH (covalent; biochemical pActivity 5.89)
PD139460: FAAH (covalent; biochemical pActivity 5.89)
PD140048: FAAH (covalent; biochemical pActivity 5.89)
PD140021: FAAH (covalent; biochemical pActivity 5.93)
PD140046: FAAH (covalent; biochemical pActivity 5.97)
PD140020: FAAH (covalent; biochemical pActivity 5.98)
PD169798: FAAH (covalent; biochemical pActivity 6.0)
PD167882: FAAH (covalent; biochemical pActivity 6.03)
PD169799: FAAH (covalent; biochemical pActivity 6.03)
PD136727: FAAH (covalent; biochemical pActivity 6.05)
PD169795: FAAH (covalent; biochemical pActivity 6.06)
PD136790: FAAH (covalent; biochemical pActivity 6.06); ABHD6 (biochemical pActivity 5.3); MGLL (biochemical pActivity 5.18)
PD137021: FAAH (covalent; biochemical pActivity 6.07)
PD136723: FAAH (covalent; biochemical pActivity 6.08)
PD140035: FAAH (covalent; biochemical pActivity 6.08)
PD139443: FAAH (covalent; biochemical pActivity 6.14); TRPV1 (cellular pActivity 4.8); TRPA1 (cellular pActivity 5.07)
PD167899: FAAH (covalent; biochemical pActivity 6.18)
PD136765: FAAH (covalent; biochemical pActivity 6.21)
PD169772: FAAH (covalent; biochemical pActivity 6.23)
PD136777: FAAH (covalent; biochemical pActivity 6.26)
PD137000: FAAH (covalent; biochemical pActivity 6.26)
PD167939: FAAH (covalent; biochemical pActivity 6.38)
PD169773: FAAH (covalent; biochemical pActivity 6.38)
PD167919: FAAH (covalent; biochemical pActivity 6.39)
PD136776: FAAH (covalent; biochemical pActivity 6.41)
PD167872: FAAH (covalent; biochemical pActivity 6.43)
